GO term: isoleucine-tRNA ligase activity
Species: Rattus norvegicus
Database: Gene Ontology annotations
Description: Catalysis of the reaction: L-isoleucine + ATP + tRNA(Ile) = L-isoleucyl-tRNA(Ile) + AMP + diphosphate + 2 H+.
Identifier: GO:0004822
Synonyms: isoleucyl-tRNA synthetase activity
Parent terms: is a aminoacyl-tRNA ligase activity
Aspect: molecular function
Evidence codes: IBA biological aspect of ancestor; IEA electronic annotation; ISO sequence orthology

Genes annotated directly (2):
- Iars1 (isoleucyl-tRNA synthetase 1): enables, IEA; IBA; ISO
- Iars2 (isoleucyl-tRNA synthetase 2, mitochondrial): enables, IEA; IBA
